extended life span
Mus musculus, Mouse Genome Informatics, Mammalian Phenotype annotations of single-gene genotypes

persistence of life for a longer period than is normal for an organism

Identifier: MP:0001661
Synonyms: extended lifespan
Parent terms: is a abnormal survival

Genes whose perturbation gives this phenotype (21):
- Agrp (agouti related neuropeptide): Agrp<tm1Sqn>/Agrp<tm1Sqn> PMID:17097059
- Apc (APC, WNT signaling pathway regulator): Apc<Min>/Apc<+> PMID:1541640
- Ccdc7a (coiled-coil domain containing 7A): Ccdc7a<Tg(Prnp-Sirt1)10Imai>/? PMID:24011076
- Coq7 (demethyl-Q 7): Coq7<tm1Hek>/Coq7<+> PMID:16195414
- Eprs1 (glutamyl-prolyl-tRNA synthetase 1): Eprs1<tm1.1Xen>/Eprs1<tm1.1Xen> PMID:28178239
- Foxa3 (forkhead box A3): Foxa3<tm1Khk>/Foxa3<tm1Khk> PMID:25225406
- Ghr (growth hormone receptor): Ghr<tm1Jjk>/Ghr<tm1Jjk> PMID:10875265
- Igf2bp2 (insulin-like growth factor 2 mRNA binding protein 2): Igf2bp2<tm1Mini>/Igf2bp2<tm1Mini> PMID:25863250
- Inha (inhibin alpha): Inha<tm1Bay>/Inha<tm1Bay> PMID:12855748
- Lepr (leptin receptor): Lepr<db>/Lepr<+> PMID:760211
- Maf1 (MAF1 homolog, negative regulator of RNA polymerase III): Maf1<tm1.1Lnh>/Maf1<tm1.1Lnh> PMID:25934505
- Ndufa1 (NADH:ubiquinone oxidoreductase subunit A1): Ndufa1<tm1.1Nay>/Ndufa1<tm1.1Nay> PMID:28506826
- Pink1 (PTEN induced putative kinase 1): Pink1<tm1Aub>/Pink1<tm1Aub> PMID:25296918
- Pold4 (polymerase (DNA-directed), delta 4): Pold4<em1Zzho>/Pold4<em1Zzho> PMID:36356905
- Pou1f1 (POU domain, class 1, transcription factor 1): Pou1f1<dw>/Pou1f1<dw> PMID:11718806; Pou1f1<dw>/Pou1f1<dw-J> PMID:11718806
- Pparg (peroxisome proliferator activated receptor gamma): Pparg<tm1.1Auw>/Pparg<tm1.1Auw> PMID:19117549
- Rps6kb1 (ribosomal protein S6 kinase B1): Rps6kb1<tm1Nte>/Rps6kb1<tm1Nte> PMID:28178239
- Shc1 (src homology 2 domain-containing transforming protein C1): Shc1<tm1Pgp>/Shc1<tm1Pgp> PMID:10580504
- Surf1 (surfeit gene 1): Surf1<tm2.1Zev>/Surf1<tm2.1Zev> PMID:17210671
- Uqcrfs1 (ubiquinol-cytochrome c reductase, Rieske iron-sulfur polypeptide 1): Uqcrfs1<tm1.1Hek>/Uqcrfs1<+> PMID:22028811
- Zmpste24 (zinc metallopeptidase, STE24): Zmpste24<tm1Sgy>/Zmpste24<tm1Sgy> PMID:16484451
